cell part (part 2 of 4)
Homo sapiens, Harmonizome dataset LOCATE Predicted Protein Localization Annotations

Any constituent part of a cell, the basic structural and functional unit of all organisms. (Gene Ontology, GO_0044464)

Link: http://locate.imb.uq.edu.au/searchpages/HumanGO:0044464.shtml
Set type: cellular component
Association: protein-cellular component associations by sequence similarity to localization sequences
Measurement: association by computational motif search

Genes, continued:
MACROH2A2, CMTM8, MAGEB6, OCM, COMMD4, ATRNL1, HMSD, LCOR, STEEP1, C4orf46, ARL6, GPAT4, LRRC19, DNAH14, KIR2DS2, LYRM2, ASNSD1, GSDMC, ALCAM, CDY2B, LKAAEAR1, NPTX2, CES3, GPR26, APLNR,
GYG1, LOC253573, NUDCD1, NDUFS2, CSTF2T, FKBP1A, CSGALNACT2, CDIN1, CATSPERE, GINS4, APOBEC3C, ABITRAM, FGF13, FCGR3A, KCNH5, MFAP3L, NPHP3, NPTX1, KLHL7, OAS1, CORO2B, NMU, DLG2, HDHD5, GOLGA8T,
IGLON5, DEF6, ABHD18, GNAI3, NDOR1, DNA2, LOC338667, FCRL5, KCTD14, GPSM2, LMO7, MAGEE2, ATP12A, BCRP1, LINC02899, ATN1, MCF2, MDS2, AK9, HSBP1, ERBB2, FSD2, KIF23, DISP2, ACSS1,
DMTF1, LOC646358, MAP3K19, CRY1, DHX30, LETMD1, GIMAP8, METTL6, GNAI2, CTNND2, ARHGAP45, OGFOD2, MPRIP, CBR1, FKBP1C, CHCHD2P9, EMX2, FAM217A, LINC01556, AVIL, DCAF5, CLDN14, NEK10, DHX9, FLACC1,
KIF13B, MDN1, C9ORF118, EMD, FAM90A10, MAP3K15, GCSAML, CASTOR1, CFAP210, TASL, GRSF1, KRT2, DNAJA3, H2BC13, GCNT2P1, ABTB1, GALK2, NIT2, ASB16-AS1, ANKS6, MAP7D3, CHP1, NRBP2, LINC00467, ELL3,
ELMO2, DNAAF3, HTATSF1, CFAP96, ACVR1C, NRM, ATP5MC2, LOC643327, BORCS7, BBS4, CTTNBP2NL, MFN2, CNTD1, LRRTM4, HNRNPUL2, BBS2, LRRC43, H3-5, ASB11, CD2, LINC01465, LILRB5, MINPP1, CST7, FABP9,
MED26, C2orf81, EBF2, G6PC1, ERCC6, LUZP1, FAM107B, FUNDC2, FBXO42, NSUN2, FAM25EP, MYO1E, BANF1, HNRNPA1L3, MTMR6, NHSL1-AS1, LIPN, CDH8, HSD3B2, CENPE, NMNAT3, ANKRD40, CCT4, LINC01620, DUS1L,
DYRK1B, GLRX2, CLDN6, CFAP99, IGF2BP1, NLRP9, COPG1, ATPSCKMT, ATP2A2, LUZP4, EHD2, MAGEB17, FAM120A, C15orf61, CST11, C12orf60, MYLK2, GOLGA8M, CYP4F2, LRRTM1, CDCP2, C2orf78, GIMAP1, FSIP2, FAHD1,
CD14, CSMD3, MIR1915HG, DENR, CPNE2, NEDD4, NR0B2, DSE, IDO1, CDK13, BPIFA3, HINT1, DEFB107A, NACA4P, CDIPTOSP, BLOC1S5, LOC642692, LOC286177, KLF10, LINC00205, CEACAM3, SPATA31G1, C3orf18, HOXC8, DBI,
EXOC5, GBP3, GTF3C1, CNTN6, LRFN1, NUDT9P1, C16orf90, ERBB3, C6orf15, ECEL1, CCKBR, DNASE1L1, NAA30, ARHGEF38, ICE2P1, LDHA, NR0B1, DNHD1, NUDT16L2P, EXOC3L2, DRG2, ABTB3, HOXC10, CAPN10, DZIP1L,
INTS2, GMPPA, FBXL13, FOXD4L3, CCDC138, FAM30A, IL10RB, HSFY1, NKPD1, INO80B, NFKBIE, CRYBA1, DNAJC28, CEP44, LOC642236, NLGN4X, IFT80, NCOA3, GCOM1, LINC01446, GOLGA2P2Y, LCN15, LRRC61, ACTR3C, LINC02913,
FBXO16, LOC283710, CEP104, ANAPC5, CROCC, IDI1, HACL1, CSNK1G1, MIMS1, JKAMP, LINC00971, IGF2-AS, BRPF1, LRCH1, CATSPERT, LIFR, MEGF11, CASP12, ACP5, GPD1, DLG4, FANK1, NUP214, LYLDT1, ARMCX4,
CLEC17A, NBPF9, ATP6AP1, C17orf100, CDC42P2, IL36R, CKS2, IFITM5, FLJ20518, CRYBB2, DRC12, NAA35, IFIT1B, ATRAID, ALPI, HECW1, C15orf40, HOXB8, CDH2, CCDC22, ISX, LOC400099, AWAT1, DRGX, PPP3CA-DT,
CA2, FUT7, KDM5C, LPAR6, CAD, SHTN1, FLJ16423, NEU1, EFNA2, MTRES1, IRF4, APTX, HSF2BP, HOXA7, C9orf153, GJB5, FAM25A, HSP90AB5P, CRIP2, CSPP1, CUX2, MAP7D2, KANK3, CNTN4, MAP3K7,
NOL8, DNMT1, ANKRD27, DCPH1, DEFB131A, ERCC6-PGBD3, FAM193B, NIPA1, GCM1, BRSK1, CFAP77, BIRC6, CDKN2AIP, KRT27, AACS, HS3ST5, NFIA-AS1, LOC643888, FLNC, GRB14, FSIP1, IL18, ADAMTS1, CAV3, MMP1,
EEF1DP1, ARB2BP, DDT, GPS1, ARF5, CWC15, HS3ST2, ATP6V0A2, CDX1, DGKH, ARL15, NT5DC1, CYP2A13, FER, DPRX, ERICH6B, FUCA1, GRB7, GAGE1, FNDC11, AHNAK, KIAA2013, HMGN2P6, IRX5, ABHD10,
MTRFR, CGN, KCNQ4, BAMBI, ASB3, GARIN5B, JADE3, LAYN, ALG13, MTMR11, KLHDC8B, EIF4H, NR4A3, HTR1F, IMPA1, EPSTI1, GRAMD1A, HOXC13, MRAP2, LINC01189, LRRFIP2, LRP1B, NECAB2, LOC142937, IFITM10,
ITGA6, DNAI2, MAP6D1, LOC643085, BSCL2, CYP11B1, ANKHD1, EIF2S1, LOC389842, ACSM6, GATA6, GOLGA6A, IDNK, MYCNOS, MARK1, LOC646903, EXOC2, CRLF2, MMGT1, IFITM3P2, MAGEB4, GRXCR1, ACTA1, DNAJC30, DCSTAMP,
ZNG1C, FMO9P, ITPK1, BTBD7P1, MCF2L2, MAD2L2, H2BC26, NDUFB1, DNLZ, BORA, BSPRY, LACRT, LMBR1L, GPR119, C5orf46, FSD1L, CD52, MDM4, AKAIN1, MCM8, DESI2, ABCA6, FAM133A, FAM209A, MTX1,
KLF7, ETFBKMT, AMOTL1, C19orf44, HSP90AB2P, LEF1, AARSD1, GRB10, FAM182A, ETNK2, ERO1A, CLK4, EFNB2, LOC653155, NAA16, ARHGEF17, ARPC5L, CIRBP-AS1, DPCD, MEX3B, ABCC9, ALG5, FXYD6P3, LIPT2, LPCAT2,
GJB7, BACH2, ARID2, EXD1, LPAR4, HBM, NLRC3, LILRA6, LINC02693, CENPO, AMPH, LINC01587, KBTBD11, AP5Z1, CD93, COL6A4P1, LOC286453, FGFR1OP2, AMFR, HIGD2B, LOC102724631, ADPRHL1, C11orf65, NDE1, ECHDC2,
ABRACL, GRAMD4, LRRC75A, HNRNPL, CLIP1, EPHA10, GZMB, FLT1, CLTA, BCRP3, MS4A6E, AHRR, MON2, CLGN, MRC1, CA4, CYP2AB1P, EPS8L3, RTL6, ERCC6L2, CALCOCO1, DMRTC2, CHMP2B, C5orf22, ABHD14A,
FLT3LG, EFCAB7, GABRG2, GAS6, C5orf24, ADAP2, CCDC39, C11orf58, CCDC184, IDH3G, KYAT3, CENPN, H4C16, MT1CP, GNA12, ARMCX7P, FAM156A, F2RL3, CAPN1, HEPHL1, NRSN1, NICOL1, FEM1B, NPAP1, DCAF12L1,
KLK10, ANO1, MLLT3, MSGN1, BAP1, FAM47C, ODF2L, GPX4, AURKA, CTDSPL, PLAAT5, CCDC87, HNRNPM, HGF, FBXO10, CTNNBL1, CDO1, CRMP1, NR2C1, GUCD1, MTX2, GOLGA8A, C18orf32, AQP2, HHIP,
CHMP5, CDK7, GARNL3, DEF8, ALDH7A1, NDUFA8, MT-ND4L, CREBRF, INVS, CYP51A1, KRT28, HERC2, NUP153, KRABD2, A3GALT2, NDUFA11, DKKL1, IFFO2, DLG1, MXRA7, FLVCR1, DCDC1, BNIP3L, CLDN16, HMBOX1,
MYNN, HMCN1, HDGFL2, CTSK, HDHD3, LRRN4, ELAVL1, CACNB4, ITPRID1, MPPE1, BAIAP2L1, FZD2, NDUFS7, PCARE, LOC390846, BCCIP, COPZ2, LHX8, CCNJL, HMGN2P46, LOC644717, CYC1, LETM1, AVP, KRTAP7-1,
KCNAB3, MARCKSL1, CHRM2, KHK, GID4, HERPUD1, FGL1, CTSO, ARL5A, METTL26, CTSB, DNAJB11, MGAT5, CCNB2, CFAP65, CCDC122, ARHGAP28, LY9, HLA-DRB3, GPR35, CYRIB, FOXN3-AS1, LIAS, APOA1, KMT2A,
B3GAT1, AZIN2, NR6A1, FLCN, AKR1C2, DYNC2H1, LRRN3, GPR82, CATSPER2, MCM3AP, KCNJ16, GJA1, HIF1AN, NUP62, LRRIQ1, LINC01019, NCS1, GID8, GH1, C17orf75, DPP6, ADD3, LOC392489, CLUL1, NFKB1,
ATG4D, BTBD2, ABRAXAS2, MSH4, DNMT3L, H2AB2, DBNL, INPPL1, ACKR1, LOC400682, AK5, MSRB3, NUTF2, CADM3, MYL12A, LPAR2, NLRP8, GATA4, HMCES, BATF3, DTX3, CRIP1, C2orf69, CTCFL, ATXN7L2,
GALNT6, FEM1A, FHIP1B, IQSEC2, MYOM3, HEG1, ARMC9, EIF2S2, KLHL29, HENMT1, FASLG, LOC440786, KCNE4, AGMO, LIPE, DLEC1, HLA-A, ALG1L1P, MIR3976HG, MAPKAP1, ARMC2, GTF2A2, GPR132, MINAR1, RFLNA,
GARIN1A, IRF7, ERCC4, ANP32A, FBXO48, ABCA12, CACNB2, ECM2, BCL11B, CCNI2, GPR183, NCF1, MCMBP, CSNK2A2, EIF4G3, C1orf174, MRPL4, IGHMBP2, DPH7, ODAM, ALOXE3, C10orf67, TEPSIN, LGR4, CCR1,
MAGED4, CADM4, ANKUB1, MMD, CXXC5, MIR3667HG, ODF2, MCTS1, MFSD2B, FHL5, KIN, MLKL, ACTG2, GBA3, CATSPERD, EHF, ANKRD55, METTL2A, NAALADL2, AQP12A, ADCY2, AQP8, MLLT10, NCOA1, GPATCH1,
MILR1, DTWD1, INTS13, ARPP19, MDP1, GET3, GPR158, CLEC4G, EFCAB8, KCNT1, C4orf50, LPO, DNM1L, CHST10, AKIRIN1, PHAF1, CLIC5, AK3, CATSPERB, METTL3, MGST3, HUWE1, C3, ATP13A3, MARS2,
GSDMB, LOC283683, MIR4453HG, AP1M1, OGG1, NUPR1, RHEX, GPR137B, INO80D, CFAP58, B4GALNT4, LGMN, CIRSR, FBXL8, COXFA4L3, DDB2, NAGPA, HILPDA, CD276, CYP2A6, ABHD17B, KRT14, LOC646066, INPP5K, C14orf180,
ADCYAP1R1, GUCY2F, TEDC1, HPCAL4, ATP6V0B, LOC649294, KANSL1-AS1, CA14, ADIRF, CNTNAP4, CCBE1, CAND1, AKNA, NAPB, MINDY4, MYO1B, CACNA1C, FASTKD2, ENTPD8, SLC49A3, ABCC4, RMC1, HMGB1P26, CDCA4, MIX23,
FAT1, MICAL2, DMRT1, MYBBP1A, FIBP, LOC340089, IFT74, CDH3, NDUFAF8, BIRC7, MIR22HG, KCNK1, MGLL, CNR1, COQ8A, ATP4B, MAPRE3, EPN1, MYSM1, LOC645752, CYBRD1, DYRK2, LINC01242, GPR157, HKDC1,
KRTAP4-11, AQP1, LYPD1, DIS3L, DUSP16, GGPS1, AKAP8P1, CASQ1, DTD2, ARHGAP11A, GDI1, DSCR9, CCT8, MST1R, KIDINS220, GSPT1, HJURP, CAPN11, FHIT, ANKFY1, ACSM4, KIR3DX1, FASTKD5, LOC102724985, GPR12,
ING3, CNPY1, CCL21, ABCA13, FBXO24, CMTM1, GRPEL1, LARGE1, LCN1, ABCF1, ADH4, DUSP15, CNTRL, H2AZ2, LOC727919, GAD1, MTR, NRP2, FBXW2, GALNT8, KASH5, IDI2-AS1, NXT2, EDRF1, NKAIN1,
PATJ, ANTXRL, COX19, ABHD12B, GIMAP6, CAPN7, FAM110B, CREBZF, C1DP3, GALNT16, LRMDA, NKX3-2, IL5RA, ATP6V1E1, HERC2P3, HSDL1, KLHL12, PALS2, DENND1A, MAPKAPK3, FA2H, NIPAL2, GJB3, ALX4, NLRP7,
CLCN2, NSG1, BEX4, FAM170B, LRRTM3, GJA3, ATF3, BAG1, HOXA13, KIZ, CAPNS1, LMNB2, MYBPC3, NPBWR2, GRAPL, MTMR4, DUOXA2, KCNC3, LGI1, CHTF8, CASC3, MS4A15, NWD2, DDX27, GOLGA6D,
DDX43, KHSRP, KRT8P26, ARHGAP17, CENPI, FLJ40039, SPINDOC, CIC, NKX2-3, ELMOD1, IRX4, LSR, CIPC, ARHGEF40, CYP4F3, HSPA8P14, LOC645272, MORF4L1, FOXD4L5, DEMA1, DSG3, LSM3, CHST15, F12, LRRC58,
GOLT1B, HSPH1, ADAM20P3, FNBP4, GADD45B, MGST1, DARS1, LAG3, FREM2, CACNG4, ALX3, GABBR1, C21orf91, ARNT2, AKAP8L, CCDC141, BAX, DOLPP1, IQUB, H1-5, KIFBP, MLIP, MBD4, CYP4F11, NUP88,
COX7A2P2, IDH2, CNOT3, FBH1, NKX1-1, DMGDH, API5, LAMP1, EAPP, CRYGN, DDX31, CCND2, KRTAP5-9, LOC643997, MYO1A, CLVS1, GRAP2, FKBP11, MMP15, ENKUR, EEF1DP5, CA10, FKBP8, LOXL1, MAB21L4,
LAIR2, MRM1, LRRC8C-DT, IKBKE, C20orf141, COX7A2L, CCDC3, C18orf63, LINC01551, NCDN, EIF2B5, CDK20, GGT4P, FSTL4, BMF, ANTXR1, MGAT4C, EFCAB5, FADS2, EIF3C, ERAS, LRRC41, CRYL1, FLJ32255, ADAMTS6,
LDLRAD1, NRIP2, AFMID, ANXA9, LOC440864, DDX42, NLGN2, LMAN2, MYH7, LINC00242, LOC442446, BNIP1, HLA-DOB, G3BP1, COMMD3, GNG3, HCLS1, LIPK, IKZF3, GPI, GOLM1, H2AC14, ECSIT, METTL21C, LINC00922,
MAGED2, EFHB, MAGEA13P, TLCD3B, CDC23, GIPC1, KCNIP3, NCBP2, ALX1, DNAAF19, HHIPL1, EEF1B2, NPRL3, NCBP1, ACTL6B, JMJD7-PLA2G4B, CHRNA1, CMC1, C6orf141, FOXA3, INPP4A, HSPA5, IGLL3P, KRT81, LINC01061,
LBX2, IFNLR1, TMEM131L, CABP7, FRMD7, NPFF, MSH6, ATP5PB, SCP2D1-AS1, MICU2, CNTF, AKAP8, MTMR9, HOXA6, EAF2, CNRIP1, CYB5R2, IGSF5, HOMER3, HGH1, DKFZP451A211, NAIF1, DLAT, LOC402269, NME6,
ARHGAP1, MAB21L3, CFAP298, ABTB2, HPGD, AK4, BICRA, CPZ, CUBN, BTG4, LOC128192, NLRP1, CACNA2D1, LOC391405, MESP2, BDKRB1, GOLGA6C, IKZF2, IWS1, NTRK3, FAM231A, LNPEP, NMT2, CTHRC1, NCOR1P2,
EIF4A3, DLEU7, NAA11, LINC00632, NMNAT1, HS3ST3A1, DLEU2, NELFB, AP2A1, NANOS1, DAB2IP, AKR1C1, ANKHD1-EIF4EBP3, LRP3, SNHG29, AVPR1B, HSP90AA6P, CEP57L1, KCNIP2, CTNNA3, FRRS1L, HPSE, NVL, FLRT3, CSF3R,
DPY30, BLOC1S3, LOC402279, DLGAP3, DTX1, GON7, MIS12, FHOD3, ACSL4, LMBRD1, KRT9, EMC6, CHIA, NHLRC2, CFAP410, FAM106B, G6PC3, LOC388813, NXPE3, LSAMP, ASPHD1, MC2R, B3GALNT1, GPR3, ABCC10,
CRLS1, NUP210, GNG10, GLUD2, CDY1, LOC644554, ANP32E, CD207, C3orf52, GOLGA7B, FAM53B, H2AJ, LYPD6B, MFNG, AARS2, MXRA8, LAMA3, LAMA4, FDX1, EFHC1, GDNF, LOC81691, AICDA, MROH2A, FAM47B,
ATP2A3, KRT1, NIPAL3, LMOD2, NME5, MRPS35, DNPEP, ARID1B, NIPSNAP3A, HRNR, ELAVL3, GNPTAB, LRFN3, KRT78, CFL1, LINC00954, LOC653303, DUXA, KHDC1P1, ANP32D, HOXC4, GCM2, LRP5, HIKESHI, LOC126860,
GPNMB, GPSM3, DCBLD1, DNM1, NCKAP1L, CACHD1, ALDH8A1, CASC15, CICP18, IL34, MOCOS, GRIK5, CALD1, ATL1, LY6K, MND1, ACOX1, C1orf146, AMIGO2, GPR143, KLHL25, KCTD20, BPNT1, APOA4, SNU13,
MYO1F, CCDC34, E2F6, MYO5A, LINC00189, ADGRE1, FOSB, ALG1L8P, IGSF3, KCNJ2, LINC00303, FGGY, MGAT3, MORC1, CNP, CD8B, LRRTM2, CASP16P, ACAD8, MINDY4B, AP3M1, CDK2, CTSC, LAD1, MED10,
CDC27, ADARB2, FTHL18P, EXOSC5, AAK1, H3C15, NSMCE2, C2orf66, ITIH1, IZUMO1R, COPZ1, APEX1, EEF1A1, ANO9, KRT18P48, ACSM1, KCNH2, DOCK8-AS1, CARMIL3, LRRC14, CAMK2G, LOC644422, DNER, AXIN2, DTNBP1,
PJVK, BHLHE22, LONRF1, GEMIN6, ABCC6, LOC440434, MTMR14, BACE2, LOC284023, ANKRD42, GGACT, COQ8B, GAL3ST3, MFSD2A, DYNAP, C10orf88, CYP19A1, MAPK1IP1L, ADIPOR2, KIF22, ADIG, ZFTA, ICAM4, LCT, MARVELD1,
CHODL, LINC00334, BICDL2, FAM99A, APCDD1, MTCP1, KCNC2, C9orf85, CRTAC1, NTSR2, LOC646836, H3P44, ELAC1, KCNJ3, RETREG3, NCAPG, IL21, FAP, HNMT, DNAL1, CTTN, DLGAP1-AS1, FLJ38576, KLHL9, FBXO36,
C8orf48, LAMTOR2, LARS1, CD33, HMHB1, LGALS8, LOC389607, FPGS, GABRG1, CLIC4, GPRC6A, MARCHF1, SEPTIN4, MTMR1, OASL, NOA1, DNAL4, MAB21L1, ACBD4, ITIH5, MYH6, GPR34, CHST8, ILF2, ADAMTS16,
MBLAC1, MIR99AHG, GOLGB1, ABCC1, CD37, MRPL11, DCPS, EIF5A, NR1I2, JAZF1, ACP1, CDC42BPA, CDH11, CYP21A2, B3GALT1, TENT5C, EZHIP, EPHA5, AFF2, ACADL, CLMB, ANXA10, COL9A3, ARID4B, GAPDHS,
C4orf33, FZD1, FBXO2, LIM2, NLRP10, CIAPIN1, NR5A2, COL9A1, DUSP23, IBA57-DT, GRM4, KRT76, CAPG, DCP1B, ETV1, BTG1, EXTL1, CALHM6, BRI3, CD300C, DHCR7, FLII, AP3S2, EMX1, COL14A1,
ADORA1, CLASP2, AQP3, DDX39A, ALPG, CCNE1, MGAT4A, FAM221B, AP2S1, CCDC136, LCN2, BICRAL, GOLGA2P7, LENG1, FANCC, LINC02694, NUCLEOLIN, ANKDD1A, NUP93, ME3, CTPS1, ADGRF3, CD84, MT-CO3, LSS,
SPACDR, EPHA4, BMPR1A, KLK11, FNDC4, ACAA2, NELFE, ENY2, HNF4G, CEP63, HSPB2, HSPD1P1, ENAH, B4GALT4, GRK6, CUL1, PLEKHG7, GPATCH8, LGALS3, NR2C2, BAIAP3, ADRA2A, LINC00161, HPCAL1, FNTA,
KRTAP10-9, CDC37P2, KRCC1, HLA-DQA1, DLD, GNL2, LOC647208, COPRS, KCNJ14, IL38, IRX1, AP3D1, FBLN1, CYTH3, AXL, LMO1, DUSP12, DCUN1D1, LPIN3, APEH, AP3M2, ADAD2, AGGF1, LRRC49, C2CD3,
B3GLCT, EIF4A2, ANKEF1, EP400P1, FNDC1, GGNBP2, GARIN3, GPAA1, MAPK8IP1, HHEX, LOC401677, DIO2, IL17RB, LOC400867, GCH1, CACNG6, CMAHP, BRD1, CC2D1A, CPNE8, NRK, CCT6A2P, COXFA4L2, MPPED2, ADTRP,
DNAJB6, GTF2H5, CLCNKB, GCLC, IL17RD, IER3IP1, FAM234A, CEP76, APOBEC3H, DHFR2, MEAF6, KIF2A, CCDC190, CFD, ALDOB, CACNA1E, CRLF3, CDSN, HIVEP2, ARHGAP27P1, GTF2H2, CPSF7, NKX6-2, CENPL, LOC653631,
LRRC55, MS4A2, HEPH, CSAG1, HGD, NEK4, COPA, MICAL1, ESS2, LTAP1, ADO, CIB1, ATL2, LAMTOR5, BSX, MAP4K3, MAGIX, CHEK2, CATSPER2P1, GTPBP3, C1orf116, CHI3L2, CCDC9, JPH3, CERKL,
FCHO2, ENTPD4, FIS1, FAM231D, ACSM3, DNALI1, MARCKS, COL4A5, EIF3A, WASHC2C, ACP6, FIGNL1, JADE2, C2CD4B, LINC00472, CPQ, GTF2IRD2B, LVRN, CAPN8, DNAI1, EGR1, MMP16, ANKMY1, C11orf42, KCNJ5,
IRF3, FOXM1, FGD5, ATXN2L, GYPA, BRI3BP, ADGRF2P, FBXW9, LOC101930241, HDDC3, LOC441081, HINT1P1, MYH1, DSPP, KANK2, NPIPB4, MYO15B, ATOH8, ARF2P, MRPS24, ATXN1L, LITAF, BIRC8, GDPD5, LINC00598,
DAP, EGR3, LRRC63, ISG15, DAZAP2, FZD4, ASB9, LELP1, JDP2, CADPS2, MUC7, GBE1, ARHGEF25, NATD1, CRYBB1, INSYN1, C10orf55, CAPSL, KIF3B, EIF4E2, ACOT11, DOCK10, ATP6V1B2, DUX4L8, MAP4K1,
LOC650293, LRRC45, APOBEC3G, ACOT7, IP6K3, LCMT2, ADRA2C, DBX1, FAM181B, EEF1D, H1-7, HSP90AB1, MPDU1, LAPTM4A, FAM222A, MPHOSPH10, AMY2B, LOC728024, HACD1, NIPSNAP2, GGCX, GARIN5A, CFAP263, MRPL46, CALY,
CEACAM19, FARP1, NPC1L1, GNMT, CT45A5, FCSK, MRPL3, CDC42EP1, BICD2, GAS7, FRRS1, H2BC3, FTCD, LRG1, IL12RB2, LOC644838, NME2P1, MSLNL, MCRS1, MS4A6A, ATP5MJ, MRPS15, GPR139, ABHD13, DUSP8,
ARR3, ASZ1, GTF2H3, H3Y2, BCLAF3, FCGBP, HAUS7, ALMS1, CKAP5, HSD17B2, KIF20B, FKBP7, COX4I1P1, CYB5R1, METTL14, GPR179, LINC00313, DTWD2, BUB1, ENPP6, KIFC1, ELL, LOC645434, AKT2, LOC647654,
BTN1A1, CSE1L, USF3, LOC441996, HRAS, AGBL5, EIF2B2, EAF1, FAM174A, FDPS, FLI1, ARHGEF4, MMAA, LOC646268, LRRC8C, CHDH, ANXA13, ALKBH6, GNG12, ABT1, GABRP, FN3KRP, LRP12, CFAP157, ASMT,
NUDT3, MAPK8IP1P1, KBTBD8, DDX11L2, KLB, ANXA2, HES5, LOC441086, FAM124B, DNMT3B, TSLIG2, IL22, H2BC12, DUSP2, HACE1, MYRIP, MRE11, CCT8L2, FBN3, ASH1L-AS1, CHRNB2, MRPL54, GOLGA6L1, LOC646890, NPAS4,
NUMB, EHMT1, OCRL, COL5A2, DLEU2L, PCLAF, EI24, ATRX, INTS10, CCDC102B, GPR155, KCNH1, NUBP2, FAM219B, HMGN4, CISD1, HSF1, DUX3, FABP1, CAB39, FBXL12, GRB2, IL4I1, ATE1, CEP192,
MARCHF10, KIF19, CRP, LYG1, CELF5, LOC642943, IFIH1, C1GALT1, CLRN3, MXD3, LST1, FOLR2, LINC01545, CCNG2, LYRM4, GZMM, CYP26C1, AP1S3, EHBP1, FAM89A, CABP5, DHX32, ARHGAP4, BEST1, LDHAL6B,
KISS1, GRIFIN, CYB5D1, CALM1, BRWD3, ERMN, IRF1, C6orf120, ADAD1, HTR3D, MAPKAPK5, CEP250, FAM209B, MED7, KLK3, MYADML2, MYG1, AKR1B10P2, HYOU1, NKX2-2, COMMD6, HLA-DOA, NLRP6, FLNA, RFLNB,
H2AC8, HOXA9, POFUT3, APC, MARCHF7, DEFB135, FBXL7, ELP6, BEAN1, MPC1L, ENOPH1, APOBR, ARHGAP5, DAZAP1, EPB41L3, MYOZ3, CCDC142, LOC342293, TSLIG3C, CGREF1, CROCCP3, APOBEC1, DUSP9, LPGAT1, ATP6V1F,
EIF4B, FNDC8, ECPAS, GYS1, MIR663AHG, LRRC73, KCTD11, CCDC17, CKAP2, APOBEC3D, MYCLP1, ABI1, BAG4, FHOD1, KRT26, FAM117A, CPE, ATP2C1, ESR2, ADARB1, ATG10, NSL1, LHX1, CLPTM1L, NTHL1,
MOB1B, FOLH1B, FCRL6, LOC643542, LRRIQ4, GLUD1, GPBP1, KLF6, DHX16, VPS35L, LCA5, ANKRD24, KDM8, MPND, APCS, KIR3DL2, KCNG2, FIZ1, COTL1, ARID3A, OFCC1, LOC653541, MUC3B, LRIG2, LINC00488,
CA5A, COA7, CALCRL, CALU, GABPA, CPXCR1, GPER1, CMPK2, DNAH9, KEAP1, NDRG3, CHRNB1, CKM, LONRF3, HM13, GPATCH11, ACO2, COL13A1, MMADHC, GOLPH3L, CYP4B1, DHRS13, ASPH, KAT7, LOC256374,
GJB2, EIF2S2P7, FAM219A, BRWD1, ALDH6A1, DCAF8L2, NPHS1, ABHD17C, LOC646778, ENTPD3, EDA, DMC1, ARL13B, NFAM1, HROB, AKAP10, C15orf32, CMTM2, DISP1, TESMIN, GUSB, GOLGA8B, FGFR3, DCTPP1, NCR3,
CES2, F2RL1, H2BW2, DRC11, CENPK, ESPNL, DNAAF2, RAB5IF, NRDC, MIR9-1HG, CYP2F1, CCR5, DDX59, BEND3, COLQ, NDUFAF1, FXN, NR1D2, MTNR1B, KLHDC4, LEUTX, ACR, CALR, NSUN6, OBP2B,
LOC102724488, ACADM, ASGR2, LOC402641, MUC17, LOC643634, CRYGC, LOC653380, IFNGR2, FABP7, CP, CRYAB, ASTN2, MYO5C, C8orf58, ESRRA, ADAM2, MUM1, ALAD, EIF3E, MRPL28, FCHSD2, LOC392145, ADH1C, CNPY3,
FEV, DIPK2B, RIGI, CFAP107, LDB2, DOP1A, ITFG1, BCLAF1, ANKRD17, GIPR, C22orf23, INTS4, MYOT, MAGED4B, GDPD2, ANKRD23, GYS2, GGH, MINK1, NTM-AS1, EPM2AIP1, NAPSA, OCEL1, LOXHD1, FRAS1,
MMP28, FAM86B2, LINC01128, LIN7A, KCNF1, TNFRSF10A-DT, ELAVL4, SGF29, KCNK3, MYBPC2, NUP42, FBXO3, MIOX, ODAD1, FOXO4, EGR2, MAT1A, DPAGT1, LY6G5B, TASOR, COPS3, DUXAP9, KBTBD6, ITGA7, CFAP161,
ALAS1, MYOM1, CDK11B, CPD, MYL9, HNRNPA3P1, F5, ENTPD2, DGKD, ADA, FLJ22184, IKBIP, ETFRF1, ENPP2, HSPBAP1, FOXN2, CFAP221, C6orf58, BCR, MAGEB5, CD40LG, ANKRD44, FMN1, CCDC120, NOC3L,
COLCA1, EVC, GHITM, ELF2, ATP9B, AGT, C8orf33, NDFIP1, HEATR9, IRX6, CKS1B, MORC4, NPIPA3, ELP4, KCNJ4, NDUFA3, LMX1B, ANKRD9, KLC4, CIMIP2C, GAS2L1, KIF18A, LAMP3, AGFG2, GPR166P,
HIBADH, CARD18, ACMSD, DHX35, DDX10, ADAT3, CDAN1, IZUMO3, CSRP3, MYO9A, RIPOR1, FXR2, CORT, CHST9, AGAP9, METAP1D, MDH1, MCF2L, DRC3, KIF5C, GLB1L, KRTAP13-1, DORIP1, ANKRD33, ERI3,
C1RL-AS1, CEMIP, MSI1, ERCC6L, DRAM1, FZD7, H1-4, MYCN, MGAT1, RADX, CKAP2L, HSD17B12, H2BC14, GABRR1, AAAS, DNAJA4, ARLN, MAG, GLIS3-AS1, MAST4, CARF, PCOTH, AP1G1, G0S2, MLNR,
IFT88, NAP1L6P, NR2F1-AS1, HTR7, NEFL, LIN37, KBTBD4, FHL3, F2R, SMIM45, ARFIP2, GRINA, EXOSC10, FRS3, CLDN10, BMX, AHNAK2, CPNE3, CPT2, NXPE2, ODAD2, NBR2, FBXO39, IFT52, CCND1,
MNS1, COPS2, KCTD2, LOC389033, KCNK9, FOXD4, CKMT2, LOC442427, HNRNPC, IL4R, LOC284009, FAM78B, CORO7, CRTC3, TEX56P, BRD9, CCDC28A, BZW1P2, ARHGAP22, H2BC17, AIF1L, EGR4, CNOT2, NRG2, FAM81B,
NOP56P1, KRT72, DTYMK, C3orf62, CFAP206, CD163, EMC4, GNA15, HAVCR2, CASP14, IPO4, HACL2, CYP2B7P, NPC1, NRDE2, CCAR2, COMMD8, NFXL1, CA1, BMAL2, LOC391746, FAM74A4, ASCL2, CASK, FKTN,
FBXO47, ATP8B2, NCR1, AACSP1, DRC8, CHEK2P2, CASR, MS4A10, ARMC1, NCF4, DACT1, MEIS3, C2orf80, CNTN5, DCAKD, MAPK13, BTN3A1, GLTPD2, FAM221A, ALDH2, IRGQ, ENTPD5, NHLRC3, CICP26, CBFA2T3,
AIDA, AMN, MRPL53, HELB, NT5DC3, CERS2, DCX, DDX19A, ARHGEF39, MYL5, DNAJC1, CHD1, NALF1, LOC644277, LZIC, NES, CNOT10, ITPRIPL2, CDKAL1, C9orf78, MYO9B, INO80C, PALM2AKAP2, ARHGEF10L, ANAPC10,
BCL7C, HDAC4, KLHL40, HSD3B1, NBEA, CD70, EIF3B, HS6ST2, GBX2, FAM90A8, GZMA, IGKV1OR-3, ANKRD50, NAP1L3, ENO2, NPM1P32, KRT7, MAP1LC3C, LOC644961, ENPP5, DNAJC17, ECE1, CITED4, MIPEP, GBGT1,
OARD1, IL9RP2, GRK1, DCAF4, LIMD2, FADD, CTAGE15, KDSR, MS4A13, IRS1, MBNL2, DOK5, ANKRD40CL, AMPD2, KCNJ11, NPFFR1, FOXE3, ITPA, FAM223A, CNTNAP2, IL2RB, FAM184A, DNAH11, LINC01260, CFL2,
HNRNPCL1, ABHD3, NTPCR, LAMTOR1, FARSA, ATXN7, ACAT1, KIF5A, MSANTD3, LOC389895, NUTM1, CDCA7, AHCYL1, CTXN1, FOSL1, LOC646862, RTRAF, DNAAF1, CTSV, CEBPD, FRG1, GNG4, FAM86C1P, CEP55, ATAD3A,
CTDSPL2, CAP2, GALNT14, EDEM2, ARAP2, MYCBP, CYP11A1, DHX58, MUC2, CERS4, ASB7, IFRD1, COASY, CERS3, LOC393078, NOD1, ESCO2, CCDC158, NBPF22P, ADAM21, GPR174, NLRP3, CPA6, CSNK1D, FUOM,
DBT, MIEN1, EEF1AKMT3, LINC01168, ATP2B3, LHX5, MIER1, CBLB, ATXN3, HIPK3, NTN4, ARL16, GATA5, FOXE1, CAMSAP3, NUAK2, CDKN3, DRC11L, KDM5A, CLEC9A, MAP4K2, CD9, KLRK1, CCDC163, ITGB7,
MOP-1, MXRA5, FAM227A, EID3, EIF4E3, CPAP, CXXC4, EIF2AK4, ENSA, MATK, LOC649133, KLHL17, NCOA5, HNF1B, LINC01118, MICALL1, HES6, KIAA1671, CCNQP1, KCTD19, FREM3, ERMARD, ARL6IP5, LINC00518, LINC02897,
MED12L, FAM32A, NABP1, MTCH1, AFM, HCG18, ARF1, EID1, CNOT6L, MRRF, ABCG4, LSM14B, C11orf86, CIITA, BCL2L12, FANCA, MOCS1, AADACL3, FBXO32, EXOC6, PHETA2, AK7, DLEU1, MAP3K10, MAP3K1,
LTB4R2, LINC03124, CYP2U1, ETV3, DHX15, MRTFA, FAM201B, DOLK, GCK, CACUL1, MMEL1, KLHDC9, AGPS, CHCHD10, ANKRD20A20P, IPO5, B3GNT2, BSDC1, LINGO1, C1QTNF3, MTSS2, C1orf35, LOC643072, NDUFB2, CD1E,
AHI1, AGO3, CRYBA4, GLT6D1, HCN4, LOC644794, CHST13, MR1, BUB3, KCNH4, FOXRED1, ADCY5, F13A1, EIF3LP3, C3AR1, KLHL8, ABCG2, MAPK11, MT1XP1, EFCAB9, KLK8, DYNLT3, IGSF21, APOM, YJU2B,
NLE1, FOXC1, LRPAP1, TMT1B, MPZ, ACY1, C19orf48P, AZGP1, IL33R, MNT, HES2, DCAF11, CSRP2, MEIS2, GOLT1A, BOLA2, KLHL21, CADM1, KRT87P, ESCO1, DIRAS1, IKBKE-AS1, ZC3H11D, ITGA3, LOC151174,
CEP350, CYTOR, EEIG2, FBXL9P, FLOT2, LINC01020, CHRNA6, CFHR5, POPDC1, C1orf52, BANF2, GADD45A, CWH43, ALOX12P2, LGALS14, GNL3, INSR, AGPAT4, LINC00328, ABHD16A, LOC440742, FAM151B, NUDT13, DUS3L, IL6ST,
GGT3P, NAA80, C2CD4C, CASQ2, CEACAM21, DHX29, IMP3, DAB1, FANCE, CHTOP, FBXO34, MISP, CNBD2, CCT8L1P, ANKRD31, CCDC47, DCLRE1A, CDC42, MZF1, LZTS2, FABP3, DHODH, GXYLT1P2, HSD17B11, HPS3,
KRT79, CHD4, PABIR3, CORO6, FRMD3, NFE2, FABP5P1, CD300E, LILRB1, NPM1, GADD45G, MPP3, H2BW1, KATNBL1, CDKL2, DYRK4, CHMP6, KTI12, EVA1B, GOLGA6L4, DOK3, ADAMTSL3, MAGEA9, LLGL2, MRPL52,
LUC7L, DPM3, LINC00269, AK1, MAGI1, DGKE, CDC14A, GLG1, S1PR3, COL25A1, HSP90AB6P, ERCC3, LYAR, INSRR, GPRASP1, KCTD6, IFT20, FRAT2, GOLIM4, NDUFA10, GALNTL6, DGKB, CDH23, LOC642730, IFNL1
